Organism: Homo sapiens
Source: Harmonizome dataset DISEASES Curated Gene-Disease Association Evidence Scores
Set type: disease
Association: gene-disease associations by integrating evidence from manual literature curation
Measurement: association by literature curation

Genes (240):
ATP6AP2 INPP5E CTNNB1 ANKRD11 ZNF335 AIFM1 KDM6A SLC35A3 VPS53 RPS6KA3 PQBP1 SORL1 CDKL5 LARP7 TCF4 DNA2 SMARCB1 DNMT3A ARHGEF6 SEPSECS PAK3 HUWE1 BBS2 HERC2 RALGPS2
HLA-DQA1 KRAS ZDHHC9 PHF6 SYNGAP1 WDPCP PAX6 CCBE1 ADAM10 TAT PSEN2 ATR NSUN2 TBC1D24 BBS10 DYNC1H1 NIPBL UBE2A RAB39B GSK3A PCDH19 MAOA ZEB2 GMPPA OPHN1
SMC3 SOX3 FGFR2 SMC1A APOE FOXG1 MCPH1 MBD5 SRD5A3 DOCK8 KDM5C ZNF711 ZC4H2 SOX11 ERCC6 PLD3 CHKB MAP2K2 ZNF81 CC2D1A CAMTA1 FAT4 GSK3B MAP2K1 MED23
EML1 ANK3 CA8 TTC21B KIF1A MAPT FTSJ1 WASHC4 FMR1 TMEM67 KIRREL3 GRIK2 FOXP1 RAD21 CUL4B PAX1 RAB3GAP2 ACTB PRSS12 CTCF SLITRK1 NIN SMARCE1 TUSC3 CLN8
MED12 HDAC4 MAN1B1 PGAP3 ASPM SLC9A6 DLG3 MAPK10 PIGL BBS12 PIGV SYP ALDH18A1 ATRX CACNG2 CEP135 KPTN AHDC1 TRIM32 CEP290 GATAD2B BBS1 SOBP CDK5RAP2 CEP63
ARID1A SMS USP9X BRAF TMCO1 HDAC8 ZBTB16 DCHS1 HPD DEAF1 CDH15 TXNDC12 TNF WDR62 HCFC1 PACS1 ST3GAL3 THOC6 ZBTB18 CPAP DYRK1A PNKP AFF2 BBS4 SMARCA4
KCNK9 BBS5 APP UPF3B TSPAN7 RBBP8 CRBN STXBP1 PSEN1 ARID1B IRX5 BCAP31 VLDLR C12orf57 KCNJ10 IL1RAPL1 KIF7 ASNS EPB41L1 CRADD PIGO C2CD3 FGFR1 CLIC2 NSDHL
MKKS PRPS1 HLA-DQB1 ARL6 PTDSS1 ACTG1 ZDHHC15 ATP8A2 ST3GAL5 GRIA3 L1CAM SATB2 PPP5C ALDH3A2 SRPX2 WDR81 SLC6A8 GDI1 COG6 CTSD AP1S1 SPTAN1 IGBP1 STIL SMARCA2
CASK SHROOM4 ELOVL4 KCNQ2 BRWD3 HSD17B10 BBS9 EYA1 NEXMIF MECP2 ADAT3 ARX SCN8A SNCA TTC8 EHMT1 TNFRSF1B PGAP2 KNL1 HLA-DRB1 RBM28 BBS7 PHF8 IQSEC2 ACSL4
GRIN1 KCNE5 TRAPPC9 TBCE RAB40AL MKS1 UBE3B AP1S2 TECR TAF2 CEP152 GRIN2B PGAP1 MEF2C EFTUD2

Gene set: disease of mental health
A disease that involves a psychological or behavioral pattern generally associated with subjective distress or disability that occurs in an individual, and which are not a part of normal development or culture. (Human Disease Ontology, DOID_150)
